late endosome membrane
Schizosaccharomyces pombe, Gene Ontology annotations

The lipid bilayer surrounding a late endosome.

Identifier: GO:0031902
Parent terms: is a endosome membrane; part of late endosome
Child terms with annotated genes: multivesicular body membrane (2)
Aspect: cellular component
Evidence codes: EXP inferred from experiment; IBA biological aspect of ancestor; IDA direct assay; IEA electronic annotation; ISS sequence or structural similarity

Genes annotated directly (6):
- vps36 (ESCRT-II subunit protein VPS36): is active in, IBA
- sst6 (ESCRT I complex subunit Vps23): located in, IEA
- lcb4 (sphinganine kinase): located in, ISS; IEA
- vps28 (ESCRT-I subunit protein VPS28): located in, IEA
- fsv1 (SNARE Stx8): is active in, IDA PMID:33788833
- pep12 (SNARE Pep12): is active in, EXP PMID:21757403

Further genes annotated to more specific terms (2):
- atg15 (autophagy-associated lipase Atg15)
- aut12 (autophagy associated protein Aut12)
